# CSNK2A1

Organism: Homo sapiens
Source: miEAA, TransmiR Transcription factors precursor

microRNAs (18):
hsa-mir-4485, hsa-mir-612, hsa-mir-3191, hsa-mir-7-3, hsa-mir-6748, hsa-mir-3153, hsa-mir-5087, hsa-mir-937, hsa-mir-1248, hsa-mir-10400, hsa-mir-3175, hsa-mir-12136, hsa-mir-6743, hsa-mir-663a, hsa-mir-7974, hsa-mir-3190, hsa-mir-5695, hsa-mir-7-1
